Organism: Mus musculus
Source: Enrichr library MGI Mammalian Phenotype 2017
Set type: genes associated with a phenotype

Genes (10):
Emd, Fst, Lmna, Meox2, Mtm1, Myoz1, Ret, Sacs, Ttn, Zfp106

Gene list: MP:0003082 abnormal gastrocnemius morphology
